Waardenburg syndrome type 2A
Xenopus laevis, Alliance of Genome Resources disease annotations

A Waardenburg syndrome characterized by pigmentary abnormalities of the hair, skin, and eyes, congenital sensorineural hearing loss, and absence of lateral displacement of the inner canthus of each eye that has material basis in heterozygous mutation in the MITF gene on chromosome 3p13.

Identifier: DOID:0110950
Synonyms: Waardenburg syndrome, type IIA; Waardenburg syndrome without dystopia canthorum; WS2A
Parent terms: is a digenic disease; is a Waardenburg Syndrome Type 2
Evidence codes: IEA electronic annotation

Associated genes (2):
- mitf.L (melanocyte inducing transcription factor L homeolog): implicated via orthology, IEA based on MITF (Hsa)
- mitf.S (melanocyte inducing transcription factor S homeolog): implicated via orthology, IEA based on MITF (Hsa)
